Organism: Homo sapiens
Source: Harmonizome dataset GeneRIF Biological Term Annotations
Set type: biological term
Association: gene-biological term associations from literature-supported statements describing functions of genes
Measurement: association by literature curation

Genes (96):
- RNASE2 (ribonuclease A family member 2)
- SPP1 (secreted phosphoprotein 1)
- IL5 (interleukin 5)
- CCL16 (C-C motif chemokine ligand 16)
- CP (ceruloplasmin)
- JAK2 (Janus kinase 2)
- FIP1L1 (factor interacting with PAPOLA and CPSF1)
- CLDN1 (claudin 1)
- WT1 (WT1 transcription factor)
- AHR (aryl hydrocarbon receptor)
- IL25 (interleukin 25)
- CCR7 (C-C motif chemokine receptor 7)
- ADGRE1 (adhesion G protein-coupled receptor E1)
- CRISP2 (cysteine rich secretory protein 2)
- PTGS2 (prostaglandin-endoperoxide synthase 2)
- SWAP70 (switching B cell complex subunit SWAP70)
- ADGRE3 (adhesion G protein-coupled receptor E3)
- CCL19 (C-C motif chemokine ligand 19)
- PARP14 (poly(ADP-ribose) polymerase family member 14)
- PSMB9 (proteasome 20S subunit beta 9)
- IFNG (interferon gamma)
- SOCS1 (suppressor of cytokine signaling 1)
- CCL11 (C-C motif chemokine ligand 11)
- PTGDR (prostaglandin D2 receptor)
- CSF2 (colony stimulating factor 2)
- TGFB1 (transforming growth factor beta 1)
- HGF (hepatocyte growth factor)
- PTGDR2 (prostaglandin D2 receptor 2)
- SFTPD (surfactant protein D)
- IL17A (interleukin 17A)
- FKBP5 (FKBP prolyl isomerase 5)
- SFTPA2 (surfactant protein A2)
- APOA1 (apolipoprotein A1)
- IL22 (interleukin 22)
- BPIFA1 (BPI fold containing family A member 1)
- PAPPA (pappalysin 1)
- TPM3 (tropomyosin 3)
- NTF3 (neurotrophin 3)
- TP53 (tumor protein p53)
- POSTN (periostin)
- VCAM1 (vascular cell adhesion molecule 1)
- IL10 (interleukin 10)
- TSLP (thymic stromal lymphopoietin)
- MKI67 (marker of proliferation Ki-67)
- MMP2 (matrix metallopeptidase 2)
- NGF (nerve growth factor)
- YWHAB (tyrosine 3-monooxygenase/tryptophan 5-monooxygenase activation protein beta)
- SFTPA1 (surfactant protein A1)
- CYSLTR2 (cysteinyl leukotriene receptor 2)
- CAPN3 (calpain 3)
- CAMP (cathelicidin antimicrobial peptide)
- NR3C1 (nuclear receptor subfamily 3 group C member 1)
- PLAU (plasminogen activator, urokinase)
- SIGLEC8 (sialic acid binding Ig like lectin 8)
- CRISP3 (cysteine rich secretory protein 3)
- LTC4S (leukotriene C4 synthase)
- MMP9 (matrix metallopeptidase 9)
- CCL21 (C-C motif chemokine ligand 21)
- HMOX1 (heme oxygenase 1)
- CLDN5 (claudin 5)
- PDGFRA (platelet derived growth factor receptor alpha)
- CCL17 (C-C motif chemokine ligand 17)
- PRG2 (proteoglycan 2, pro eosinophil major basic protein)
- CCL23 (C-C motif chemokine ligand 23)
- IL33 (interleukin 33)
- TBXA2R (thromboxane A2 receptor)
- BDNF (brain derived neurotrophic factor)
- RNASE3 (ribonuclease A family member 3)
- LGALS9 (galectin 9)
- IL13 (interleukin 13)
- OSM (oncostatin M)
- IL13RA2 (interleukin 13 receptor subunit alpha 2)
- MUC5AC (mucin 5AC, oligomeric mucus/gel-forming)
- ALOX15 (arachidonate 15-lipoxygenase)
- IL4 (interleukin 4)
- BRAF (B-Raf proto-oncogene, serine/threonine kinase)
- TLR3 (toll like receptor 3)
- IGL (immunoglobulin lambda locus)
- CXCL8 (C-X-C motif chemokine ligand 8)
- TNF (tumor necrosis factor)
- IL5RA (interleukin 5 receptor subunit alpha)
- CCL26 (C-C motif chemokine ligand 26)
- DSG1 (desmoglein 1)
- CCL24 (C-C motif chemokine ligand 24)
- PRKRA (protein activator of interferon induced protein kinase EIF2AK2)
- EPX (eosinophil peroxidase)
- MUC1 (mucin 1, cell surface associated)
- CCL18 (C-C motif chemokine ligand 18)
- OCLN (occludin)
- HMGB1 (high mobility group box 1)
- VEGFA (vascular endothelial growth factor A)
- NTF4 (neurotrophin 4)
- SOCS3 (suppressor of cytokine signaling 3)
- IL15 (interleukin 15)
- CLC (Charcot-Leyden crystal galectin)
- A2M (alpha-2-macroglobulin)

Set: eosinophilic
